# PROCAINAMIDE

Organism: Homo sapiens
Source: Probes & Drugs

Targets (26):
- TSHR (thyroid stimulating hormone receptor): biochemical pActivity 4.8
- PMP22 (peripheral myelin protein 22): biochemical pActivity 4.42
- SCN9A (sodium voltage-gated channel alpha subunit 9): blocker; drug target
- TAS2R9 (taste 2 receptor member 9): agonist
- ACHE (acetylcholinesterase (Yt blood group)): biochemical pActivity 6.0
- AMPC: biochemical pActivity 4.85
- SLC22A1 (solute carrier family 22 member 1): cellular pActivity 4.13
- DNMT1 (DNA methyltransferase 1): other
- BLM (BLM RecQ like helicase): biochemical pActivity 7.3
- MAPK1 (mitogen-activated protein kinase 1): biochemical pActivity 4.4
- SCN11A (sodium voltage-gated channel alpha subunit 11): blocker; drug target
- ALDH1A1 (aldehyde dehydrogenase 1 family member A1): biochemical pActivity 4.4
- KCNH2 (potassium voltage-gated channel subfamily H member 2): inhibitor
- SCN4A (sodium voltage-gated channel alpha subunit 4): blocker; drug target
- SCN3A (sodium voltage-gated channel alpha subunit 3): blocker; drug target
- SLC22A2 (solute carrier family 22 member 2): cellular pActivity 4.3
- SCN2A (sodium voltage-gated channel alpha subunit 2): blocker; drug target
- LMNA (lamin A/C): biochemical pActivity 8.2
- CHRM1 (cholinergic receptor muscarinic 1): biochemical pActivity 5.2
- DRD2 (dopamine receptor D2): biochemical pActivity 5.6
- CHRM2 (cholinergic receptor muscarinic 2): biochemical pActivity 7.81
- SCN5A (sodium voltage-gated channel alpha subunit 5): blocker; drug target
- SCN7A (sodium voltage-gated channel alpha subunit 7): blocker; drug target
- SCN1A (sodium voltage-gated channel alpha subunit 1): blocker; drug target
- SCN10A (sodium voltage-gated channel alpha subunit 10): blocker; drug target
- SCN8A (sodium voltage-gated channel alpha subunit 8): blocker; drug target
